Organism: Mus musculus
Source: Alliance of Genome Resources curated wild-type expression
Aspect: anatomical structure

Genes expressed here (3):
- Lamb1 (laminin B1): (TS28, RNA in situ)
- Tnc (tenascin C): (TS28, RNA in situ)
- Rpusd4 (RNA pseudouridylate synthase domain containing 4): (TS28, RNA in situ)

Structure: oocyte of atretic follicle
Identifier: EMAPA:29876
Parent terms: is a oocyte; part of ovary atretic follicle
